# positive regulation of hormone biosynthetic process

Organism: Homo sapiens
Source: miEAA, miRPathDB GO Biological process mature

microRNAs (2):
hsa-miR-22-3p, hsa-miR-4464
